Organism: Homo sapiens
Source: Gene Ontology annotations
Aspect: biological process
Evidence codes: IEA electronic annotation; ISS sequence or structural similarity

Genes annotated directly (3):
- CCN3 (cellular communication network factor 3): involved in, ISS; IEA
- FZD9 (frizzled class receptor 9): involved in, ISS; IEA
- POSTN (periostin): involved in, IEA

GO term: bone regeneration
The regrowth of bone following its loss or destruction.
Identifier: GO:1990523
Parent terms: is a tissue regeneration
